# protein-disulfide reductase activity

Organism: Sus scrofa
Source: Gene Ontology annotations
Aspect: molecular function
Evidence codes: IBA biological aspect of ancestor; IEA electronic annotation

Catalysis of the reaction: a protein with reduced sulfide groups = a protein with oxidized disulfide bonds.

Genes annotated directly (1):
- COA7 (cytochrome c oxidase assembly factor 7): enables, IBA; IEA

Genes annotated directly: enables, IEA (14):
- CCS (copper chaperone for superoxide dismutase)
- TXNDC12 (thioredoxin domain containing 12)
- P4HB (prolyl 4-hydroxylase subunit beta)
- TXN2 (thioredoxin 2)
- DNAJC10 (DnaJ heat shock protein family (Hsp40) member C10)
- ERO1B (endoplasmic reticulum oxidoreductase 1 beta)
- GFER (growth factor, augmenter of liver regeneration)
- TMX3 (thioredoxin related transmembrane protein 3)
- SCO2 (synthesis of cytochrome C oxidase 2)
- PDIA5 (protein disulfide isomerase family A member 5)
- PDIA3 (protein disulfide isomerase family A member 3)
- TXNDC5 (thioredoxin domain containing 5)
- TMX1 (thioredoxin related transmembrane protein 1)
- PDIA4 (protein disulfide isomerase family A member 4)

Genes annotated directly: enables, IBA (5):
COA6, TXNL1, A0A287BCA6, TXNDC8, TXNDC2

Genes annotated directly: enables, IEA; IBA (5):
TXN ERO1A CHCHD4 A0A8W4F648 A0A5G2RBR6

Further genes annotated to more specific terms (10):
- CLIC3 (chloride intracellular channel 3)
- NXN (nucleoredoxin)
- PGK1 (phosphoglycerate kinase 1)
- QSOX1 (quiescin sulfhydryl oxidase 1)
- QSOX2 (quiescin sulfhydryl oxidase 2)
- SELENOT (selenoprotein T)
- TXNDC17 (thioredoxin domain containing 17)
- TXNRD1 (thioredoxin reductase 1)
- TXNRD2 (thioredoxin reductase 2)
- TXNRD3 (thioredoxin reductase 3)

Identifier: GO:0015035
Synonyms: peptide disulfide oxidoreductase activity; peptide disulphide oxidoreductase activity; protein disulfide oxidoreductase activity; protein disulfide-oxidoreductase activity; protein disulphide oxidoreductase activity
Parent terms: is a disulfide oxidoreductase activity; is a catalytic activity, acting on a protein
Child terms with annotated genes: flavin-dependent sulfhydryl oxidase activity (4); protein-disulfide reductase (glutathione) activity (3); protein-disulfide reductase [NAD(P)H] activity (7)
